Organism: Homo sapiens
Source: miEAA, miRTarBase mature

microRNAs (136):
hsa-miR-1233-5p hsa-miR-1236-3p hsa-miR-1249-5p hsa-miR-129-5p hsa-miR-1321 hsa-miR-139-5p hsa-miR-149-3p hsa-miR-185-3p hsa-miR-1908-5p hsa-miR-1914-3p hsa-miR-192-3p hsa-miR-192-5p hsa-miR-194-5p hsa-miR-196a-3p hsa-miR-208a-5p hsa-miR-208b-5p hsa-miR-21-5p hsa-miR-2114-3p hsa-miR-215-5p hsa-miR-223-5p hsa-miR-2355-5p hsa-miR-25-5p hsa-miR-31-5p hsa-miR-3151-5p hsa-miR-3162-3p
hsa-miR-3173-3p hsa-miR-3184-5p hsa-miR-335-5p hsa-miR-342-5p hsa-miR-3529-5p hsa-miR-363-5p hsa-miR-3646 hsa-miR-3650 hsa-miR-379-5p hsa-miR-411-5p hsa-miR-423-5p hsa-miR-4259 hsa-miR-4267 hsa-miR-4300 hsa-miR-4302 hsa-miR-4425 hsa-miR-4434 hsa-miR-4447 hsa-miR-4455 hsa-miR-4472 hsa-miR-4480 hsa-miR-450b-3p hsa-miR-4510 hsa-miR-4516 hsa-miR-4524b-3p
hsa-miR-4651 hsa-miR-4652-3p hsa-miR-4664-5p hsa-miR-4670-3p hsa-miR-4672 hsa-miR-4697-3p hsa-miR-4716-3p hsa-miR-4728-5p hsa-miR-4739 hsa-miR-4743-3p hsa-miR-4756-5p hsa-miR-4764-5p hsa-miR-4775 hsa-miR-4776-3p hsa-miR-4779 hsa-miR-4789-5p hsa-miR-491-5p hsa-miR-5089-5p hsa-miR-5093 hsa-miR-5187-5p hsa-miR-5194 hsa-miR-541-3p hsa-miR-548v hsa-miR-5591-5p hsa-miR-5703
hsa-miR-574-5p hsa-miR-590-3p hsa-miR-590-5p hsa-miR-608 hsa-miR-6085 hsa-miR-6090 hsa-miR-6127 hsa-miR-6129 hsa-miR-6130 hsa-miR-6133 hsa-miR-625-5p hsa-miR-627-3p hsa-miR-6513-5p hsa-miR-654-5p hsa-miR-658 hsa-miR-663a hsa-miR-664b-5p hsa-miR-6726-5p hsa-miR-6728-5p hsa-miR-6733-3p hsa-miR-6734-5p hsa-miR-6737-5p hsa-miR-6738-5p hsa-miR-6742-5p hsa-miR-6745
hsa-miR-6746-5p hsa-miR-6747-5p hsa-miR-6756-5p hsa-miR-6760-5p hsa-miR-6766-5p hsa-miR-6768-5p hsa-miR-6769a-5p hsa-miR-6769b-5p hsa-miR-6770-5p hsa-miR-6778-5p hsa-miR-6779-5p hsa-miR-6782-5p hsa-miR-6785-5p hsa-miR-6787-5p hsa-miR-6794-5p hsa-miR-6796-3p hsa-miR-6796-5p hsa-miR-6797-5p hsa-miR-6812-5p hsa-miR-6813-5p hsa-miR-6819-5p hsa-miR-6823-3p hsa-miR-6827-5p hsa-miR-6844 hsa-miR-6858-5p
hsa-miR-6867-5p hsa-miR-6881-5p hsa-miR-6883-5p hsa-miR-6891-5p hsa-miR-6892-3p hsa-miR-769-3p hsa-miR-7848-3p hsa-miR-8068 hsa-miR-891b hsa-miR-920 hsa-miR-92a-2-5p

microRNA set: SPRY4
